Organism: Homo sapiens
Source: miEAA, HMDD precursor

microRNAs (15):
- hsa-let-7e
- hsa-mir-125a
- hsa-mir-146a
- hsa-mir-155
- hsa-mir-17
- hsa-mir-18a
- hsa-mir-21
- hsa-mir-23b
- hsa-mir-27b
- hsa-mir-30b
- hsa-mir-31
- hsa-mir-370
- hsa-mir-509-1
- hsa-mir-708
- hsa-mir-99b

microRNA set: Cystic Fibrosis
